hypotrichosis 1
Homo sapiens, Alliance of Genome Resources disease annotations

A hypotrichosis that has material basis in a autosomal dominant mutation of the APCDD1 gene on chromosome 18p11.22.

Identifier: DOID:0110698
Synonyms: APCDD1-RELATED CONDITION; hereditary generalized hypotrichosis simplex; hereditary generelized hypotrichosis simplex; hereditary hypotrichosis simplex; HHS; HTS
Parent terms: is a autosomal dominant disease; is a hypotrichosis
Evidence codes: IAGP association of genotype and phenotype

Associated genes (2):
- APCDD1 (APC down-regulated 1): implicated, IAGP
- SNRPE (small nuclear ribonucleoprotein polypeptide E): implicated, IAGP PMID:23246290
